Organism: Homo sapiens
Source: TFLink, small- and large-scale evidence

Targets (31):
CBX4, CCDC124, CCDC88B, CLPB, CORO6, DKK1, ELOVL2, FKBP7, FRMD6, JUP, KIAA1328, LZTS2, MARCHF7, MGRN1, PDE4A, PDSS2, PITX3, RAPGEF3, RBBP5, RPIA, SLCO3A1, SMARCD2, SQSTM1, SRF, TBC1D4,
TFAP4, TGFB1I1, TMEM179B, TPGS2, ZBTB39, ZCCHC4

Transcription factor: LMNB2 (lamin B2)
